Organism: Danio rerio
Source: Gene Ontology annotations
Aspect: cellular component
Further genes annotated only to more specific terms: 1757
Evidence codes: IBA biological aspect of ancestor; IEA electronic annotation; ISS sequence or structural similarity

Genes annotated directly (2):
- rab38c (RAB38c, member of RAS oncogene family): is active in, IBA | located in, IEA
- stx1a (syntaxin 1A (brain)): is active in, IBA | located in, IEA

Genes annotated directly: located in, IEA (210):
sec22bb jmy kcnq1.1 slc37a4b si:ch211-266g18.6 lman1 stim2a bet1 si:dkey-228d14.5 si:ch211-216b21.2 furinb sppl2a laptm4a sytl1 atp8b5a rap2ab ptpn1 asph tmem106a abca3b stx12l rnd2 vamp5 rufy3 laptm5
atp6ap1b b3gat3 wu:fj42b12 tmem106c zgc:112962 rhbdf1b minar2 entpd2b sphk1 vps45 pard3bb pitpnm3 picalma lmtkb zgc:154058 p4hb atp10b adam11 ical1 pitpnm2 dnm1b nos1 rab11a minar1l ptpn2a
arhgap32b aig1 rab27b slc37a4bl pld1a rhbdf1a amph atp10d prickle1b dram2b marchf4bl atp8b1 sphk2 si:ch73-234b20.5 rnf5 plrdgb syt7a si gdpd5b cdc42ep5 entpd2a.2 snta1 atp2c1 pjvk si:dkey-258f14.3
calr lrp8 npc1 tlr8b cracr2ab lmtka stx19 snx11 adam23a slmapb vamp7 b3glctb stx7l rab38b vps39 si:dkeyp-82a1.6 ap1g2 gask1a vti1a atp8b5b txndc5 gabarapb ap1b1 syt11b mtmr4
syt7b nherf1b mmgt1 mmd nucb2a picalmb atp6ap1a syt11a hepacamb lrp13a man1a2 golt1ba cdc42ep4b marchf11 rab38a lsr gabarapa hs3st3b1a nucb1 pard3ab tlr9 cracr2aa tor1l2 entpd4 atp6ap1lb
cept1a cax2 lrp13b golt1a bin2a tm6sf2a atp9a tor1 tmem43 tmem63bb atp8b4 si:dkey-121b10.7 unm_hu7910 pcsk7 marchf4b stx12 gdpd5a adam22 cnmd gask1b man1a1 rap2aa notch1b akap6 adtrp1
cept1b adtrp cdc42ep2 arhgap32a map1lc3cl vamp4 slc35f1 plekhf2 lmtk3 pard3aa sft2d3 si:dkeyp-92c9.2 atp9b slc35f2l cdc42ep1b llgl1 tbc1d24 chmp6b dnm3a lman2 jak1 cdc42ep1a npc1l1 mtmr7a pi4kb
erbb4b tor3a sec22ba cdk5r1b cacfd1 sri si:ch211-57f7.7 fig4a zfyve27 si:ch211-200p22.4 atp6ap1la gsdmea mtmr1b adam23b ap4e1 tmem63ba tlr8a mppe1 tmem150c dram2a vamp3 notchl lmtk2 ubiad1 dio3a
chpt1 p2rx8 abcg4a rab32b mtmr1a creg1 hs3st4 snx6 kcnq1.2 ccdc136b

Genes annotated directly: is active in, IBA (28):
agpat5, bpnt2, chid1, clptm1, clptm1l, cyb5d2, ift22, lclat1, mospd2, nrbp2a, pld3, pld7, poglut2, rab18b, rab1aa, rab41, rabl2, rabl3, rnf145a, rnf145b, stx17, stx5al, syvn1, tmcc1a, tmx1,
vmp1, wls, zmp:0000000662

Genes annotated directly: located in, ISS; IEA (6):
dnm1l, tmem41b, slc2a10, ccdc25, slc2a12, fibpb

GO term: endomembrane system
A collection of membranous structures involved in transport within the cell. The main components of the endomembrane system are endoplasmic reticulum, Golgi bodies, vesicles, cell membrane and nuclear envelope. Members of the endomembrane system pass materials through each other or though the use of vesicles.
Identifier: GO:0012505
Parent terms: is a cellular anatomical structure
Child terms with annotated genes: nuclear envelope (138); endosome (431); endoplasmic reticulum (811); Golgi apparatus (661); clathrin-coated pit (41); transport vesicle (159); secretory granule (62); retromer complex (8); nuclear outer membrane-endoplasmic reticulum membrane network (592); omegasome (1)
